hsa-miR-423-3p
Homo sapiens, ENCORI (starBase), predicted sites supported by Argonaute CLIP-seq

Targets (345):
BORCS8, KLF3, PPARA, TET3, MAVS, SETD5, PIP5K1C, SREBF2, TMEM109, IRAK1, GEMIN4, ZBTB16, PTPN14, KCNN4, RCC1L, MOB3A, LMBR1, LSS, CNOT1, NFIX, NIP7, NCLN, ADAMTS9, EMC10, AKT2,
TMEM120B, PRKAG2, MPST, PEG10, NTN1, SSR3, CTNNBIP1, GALNT10, IRS2, SLC75A1, PDIK1L, CDKN1A, ID4, MICAL3, RAB22A, RBM4, SMARCA4, PPP6R1, STK38, FAM91A1, EVC, DNAJC11, NUP210, CAMK2A, TRAK2,
DKK3, SBK1, LIPG, PDPK1, LRATD1, RNASEK-C17orf49, ANKRD11, TBC1D17, PREX1, PARP4, ZYX, ZC3H4, TMEM203, CCDC92, TEF, BTN2A1, IRF1, ITGA11, ING5, DHRS3, CABLES2, RAB4B, HCFC1, PHLDA3, BCL9,
BCORL1, EPAS1, TRAM2, GNL3L, CBX7, WIPF1, EFHD2, AGPAT2, TAF3, MEX3B, NHERF2, NAT16, CDK2AP2, FAAP100, MEF2D, ACVR2B, TNNT2, CYTH3, LSM7, ATXN7, SET, SMO, IGF2, FAM222B, SLC35B4,
PCBP1, ULK1, ARFGAP1, DPH3, SH3GLB2, PABPC3, FOXK2, MKNK2, MTSS2, EIF5A, DKC1, CTDSP2, TNRC6B, TGOLN2, CARM1, CREM, SERTAD2, ITPRIP, VEGFA, GRPEL1, LSM4, LPIN1, TYRO3, MAP1B, CYTH1,
CHMP6, CRTC3, CCND2, PLEKHM2, PTMS, NEDD4L, SUZ12, ZCCHC14, SRXN1, GATA2, RAP2C, CLASP1, AC000093.1, ITGB5, CDH5, MYRF, KIF2C, EIF3B, MGAT5, AL121758.1, PHACTR1, ASB1, JRK, IFFO1, MYL9,
MMP14, VOPP1, EFNB2, GP1BB, PIK3R3, COL12A1, PABPC1, MVB12B, TSPAN14, KAT14, LPCAT1, ADRB2, RTL8A, TAFAZZIN, NQO1, BACC1, BRD3, ESRRA, RBM38, PICK1, GRK6, RNF213, SPATA2L, LHFPL2, PLXNA2,
KLF6, CENPH, CSNK1D, ZFR, TENT4A, DLX2, NCAM1, IL2RB, PET117, ADO, MRPL4, ZFHX4, CDC123, MGRN1, ICMT, ZMAT2, PHACTR4, CORO1C, PUM1, HOXD11, ZNF516, ZG16B, PPP2R2D, SLC35E2B, CCDC85B,
SFT2D3, SGPL1, LOXL2, ANKRD52, AKIRIN2, GARS1, BCL7A, KIF1C, GLYR1, CMIP, WDR45B, HDAC1, JADE1, PALM2AKAP2, RBM14-RBM4, TMEM129, MAFG, TMPO, UBQLN4, TOLLIP, MIDN, RAB14, PDXK, LMTK2, SIN3B,
NEO1, IMPDH1, ATE1, RNF166, AGPAT3, MECP2, MXD4, HSDL1, RCC2, FAM53B, CNTROB, HRK, EIF4EBP2, SLC6A8, RAC1, HS6ST1, MTG2, BMPR2, SLC2A1, APC2, VGLL3, ACOT7, EPB41L5, SLC7A1, VPS53,
TP53I13, RNF44, FAM53C, ELL, RPA1, UBAC2, TP53I11, KIAA1191, NHERF1, SIRT3, AC132217.2, HIC2, NEURL4, ADIPOR2, TXN2, IGFBP5, XPR1, IP6K1, SLC39A14, REEP2, AC026954.2, CUX1, MTA1, MDH1, BHLHE40,
CMTM4, ITGB1, CYB5R3, TATDN2, G6PD, CLDN5, SLC11A2, INHBB, DST, SREBF1, PTMA, HIC1, SOX9, CARNS1, CAPZB, HIPK2, ASXL1, OPTN, NECTIN1, NLE1, NOM1, CDC42SE1, H2AX, ERP29, GIPC1,
EEFSEC, POLR1D, VCP, NRARP, JUP, NFAT5, MIA-RAB4B, GNA12, DPYSL2, ADM, CRK, TNRC18, ELK4, TRAPPC2L, ACIN1, S100A13, IGF2BP2, FBXL16, ZBTB7A, MYH10, GNAS, STARD7, ATP5MF, TTLL12, HSPA12A,
RFX1, ZFP36L2, SS18L1, CREBBP, DCBLD2, NUDT5, MYBL2, CASZ1, MYDGF, CTSD, ZNF282, PRSS8, MSL3, CDK8, CDS2, MPRIP, ZMIZ1, COL4A2, UPF1, GPX4
